Organism: Sus scrofa
Source: Gene Ontology annotations
Aspect: biological process
Evidence codes: IBA biological aspect of ancestor; IEA electronic annotation

Genes annotated directly (1):
- RRP8 (ribosomal RNA processing 8): involved in, IBA; IEA

Further genes annotated to more specific terms (3):
KAT2B, MLXIPL, OGT

GO term: regulation of transcription by glucose
Any process involving glucose that modulates the frequency, rate or extent or transcription.
Identifier: GO:0046015
Parent terms: is a regulation of DNA-templated transcription
Child terms with annotated genes: regulation of transcription from RNA polymerase II promoter by glucose (3); positive regulation of transcription by glucose (3)
